# response to bacterium (GO:0009617)

Organism: Homo sapiens
Source: miEAA, GO Annotations indirect mature

microRNAs (179):
hsa-miR-4277 hsa-miR-196a-5p hsa-miR-6749-3p hsa-miR-1276 hsa-miR-520h hsa-miR-6793-5p hsa-miR-208b-5p hsa-miR-6783-5p hsa-miR-4755-5p hsa-miR-6766-5p hsa-miR-6853-5p hsa-miR-6739-5p hsa-miR-4768-3p hsa-miR-3652 hsa-miR-584-3p hsa-miR-34c-5p hsa-miR-299-3p hsa-miR-3609 hsa-miR-4692 hsa-miR-3614-3p hsa-miR-526b-3p hsa-miR-17-5p hsa-miR-30a-5p hsa-miR-1233-5p hsa-miR-6083
hsa-miR-5004-3p hsa-miR-873-5p hsa-miR-520g-3p hsa-miR-6753-5p hsa-miR-6829-3p hsa-miR-6882-3p hsa-miR-224-3p hsa-miR-455-3p hsa-miR-6817-5p hsa-miR-199a-5p hsa-miR-6130 hsa-miR-4691-5p hsa-miR-6881-5p hsa-miR-6785-5p hsa-miR-676-3p hsa-miR-519d-3p hsa-miR-518a-5p hsa-miR-1908-3p hsa-miR-1293 hsa-miR-3140-3p hsa-miR-20b-5p hsa-miR-149-3p hsa-miR-4722-5p hsa-miR-3973 hsa-miR-4433a-3p
hsa-miR-6165 hsa-miR-324-3p hsa-miR-7-5p hsa-miR-4758-5p hsa-miR-6127 hsa-miR-1200 hsa-miR-338-5p hsa-miR-3916 hsa-miR-4791 hsa-miR-6792-3p hsa-miR-6756-5p hsa-miR-6759-5p hsa-miR-6747-3p hsa-miR-1911-3p hsa-miR-26a-5p hsa-miR-6733-5p hsa-miR-4698 hsa-miR-363-5p hsa-miR-3201 hsa-miR-4437 hsa-miR-1249-5p hsa-miR-196a-3p hsa-miR-1323 hsa-miR-6789-3p hsa-miR-6769a-5p
hsa-miR-4324 hsa-miR-451b hsa-miR-3153 hsa-miR-1321 hsa-miR-34a-5p hsa-miR-1199-3p hsa-miR-6745 hsa-miR-1266-5p hsa-miR-335-5p hsa-miR-18a-5p hsa-miR-4483 hsa-miR-1261 hsa-miR-20a-5p hsa-miR-6133 hsa-miR-4722-3p hsa-miR-5590-5p hsa-miR-190a-3p hsa-miR-6873-5p hsa-miR-4430 hsa-miR-26b-5p hsa-miR-103a-3p hsa-miR-6727-3p hsa-miR-106a-5p hsa-miR-6847-3p hsa-miR-5193
hsa-miR-5580-5p hsa-let-7g-3p hsa-miR-192-5p hsa-miR-6891-5p hsa-miR-4739 hsa-miR-4481 hsa-miR-6769b-5p hsa-miR-548o-3p hsa-miR-1238-5p hsa-miR-6876-5p hsa-miR-4517 hsa-miR-4645-5p hsa-miR-208a-5p hsa-miR-93-5p hsa-miR-627-3p hsa-miR-670-3p hsa-miR-4701-5p hsa-miR-4779 hsa-miR-3120-3p hsa-miR-1-3p hsa-miR-4769-3p hsa-miR-6797-5p hsa-miR-548ah-5p hsa-miR-1976 hsa-miR-2355-3p
hsa-miR-4463 hsa-miR-6760-5p hsa-miR-6880-5p hsa-miR-206 hsa-miR-6748-5p hsa-miR-4446-5p hsa-miR-660-3p hsa-miR-124-3p hsa-miR-4756-5p hsa-miR-522-3p hsa-miR-6835-5p hsa-miR-4510 hsa-miR-203a-3p hsa-miR-766-5p hsa-miR-92a-3p hsa-miR-6830-5p hsa-miR-4518 hsa-miR-4728-5p hsa-miR-4514 hsa-miR-34b-5p hsa-miR-4279 hsa-miR-3125 hsa-miR-4796-3p hsa-miR-98-5p hsa-miR-495-3p
hsa-miR-4673 hsa-miR-3173-3p hsa-miR-4468 hsa-miR-194-5p hsa-miR-2054 hsa-miR-7151-3p hsa-miR-5006-3p hsa-miR-6859-5p hsa-miR-182-5p hsa-miR-6791-3p hsa-miR-24-3p hsa-miR-4745-5p hsa-miR-370-3p hsa-miR-4476 hsa-miR-6129 hsa-miR-544b hsa-miR-339-5p hsa-miR-5681a hsa-miR-107 hsa-miR-155-5p hsa-miR-106b-5p hsa-miR-6893-3p hsa-miR-3124-5p hsa-miR-1238-3p hsa-miR-6778-5p
hsa-miR-6883-5p hsa-miR-556-5p hsa-miR-3664-3p hsa-miR-561-5p
